Organism: Homo sapiens
Source: miEAA, miRWalk Pathways mature

microRNAs (81):
- hsa-miR-17-5p
- hsa-miR-92a-3p
- hsa-miR-608
- hsa-miR-519d-3p
- hsa-miR-93-5p
- hsa-miR-615-3p
- hsa-miR-302a-3p
- hsa-miR-103a-3p
- hsa-miR-30a-5p
- hsa-miR-25-3p
- hsa-miR-193b-3p
- hsa-miR-222-3p
- hsa-miR-485-5p
- hsa-miR-27a-3p
- hsa-miR-143-3p
- hsa-miR-425-5p
- hsa-miR-504-5p
- hsa-miR-744-5p
- hsa-miR-149-5p
- hsa-miR-29b-3p
- hsa-miR-877-3p
- hsa-miR-30e-5p
- hsa-miR-19b-3p
- hsa-miR-155-5p
- hsa-miR-30d-5p
- hsa-miR-605-5p
- hsa-miR-122-5p
- hsa-miR-192-5p
- hsa-miR-10b-5p
- hsa-miR-106b-5p
- hsa-miR-30c-5p
- hsa-miR-1-3p
- hsa-miR-130b-3p
- hsa-miR-21-5p
- hsa-miR-302d-3p
- hsa-miR-150-5p
- hsa-miR-16-5p
- hsa-miR-184
- hsa-miR-877-5p
- hsa-miR-380-5p
- hsa-miR-148b-3p
- hsa-miR-1285-3p
- hsa-miR-15a-5p
- hsa-miR-32-5p
- hsa-miR-125a-5p
- hsa-miR-451a
- hsa-miR-18a-3p
- hsa-miR-423-3p
- hsa-miR-215-5p
- hsa-miR-612
- hsa-miR-221-3p
- hsa-miR-197-3p
- hsa-miR-128-3p
- hsa-miR-149-3p
- hsa-miR-34a-5p
- hsa-miR-296-3p
- hsa-miR-320a-3p
- hsa-miR-98-5p
- hsa-miR-454-3p
- hsa-miR-652-3p
- hsa-miR-214-3p
- hsa-miR-193a-5p
- hsa-miR-182-5p
- hsa-miR-1296-5p
- hsa-miR-205-5p
- hsa-miR-340-3p
- hsa-miR-146b-5p
- hsa-miR-185-5p
- hsa-miR-125b-5p
- hsa-miR-186-5p
- hsa-miR-708-5p
- hsa-miR-302c-3p
- hsa-miR-302b-3p
- hsa-let-7b-5p
- hsa-miR-203a-3p
- hsa-miR-124-3p
- hsa-miR-421
- hsa-miR-26b-5p
- hsa-miR-29c-3p
- hsa-miR-324-5p
- hsa-miR-335-5p

microRNA set: P04397 p53 pathway by glucose deprivation
